PMC7614775-EMS178742-supplement-Proteomics Table 1.pdf-213-ZNF276 ZNF276
Homo sapiens, Enrichr library Rummagene transcription factors

Study: PMC7614775
Set type: gene sets mined from supplementary tables of open-access papers
Resource: https://rummagene.com/

Genes (57):
- ZNG1F (Zn regulated GTPase metalloprotein activator 1F)
- MAP2K7 (mitogen-activated protein kinase kinase 7)
- ACAP2 (ArfGAP with coiled-coil, ankyrin repeat and PH domains 2)
- TCP1 (t-complex 1)
- AKR1A1 (aldo-keto reductase family 1 member A1)
- UNC45A (unc-45 myosin chaperone A)
- AKR7A2 (aldo-keto reductase family 7 member A2)
- TRIM59 (tripartite motif containing 59)
- SEPTIN10 (septin 10)
- FABP5P3 (fatty acid binding protein 5 pseudogene 3)
- TBC1D15 (TBC1 domain family member 15)
- EXTL3 (exostosin like glycosyltransferase 3)
- ACOT7 (acyl-CoA thioesterase 7)
- ACAP3 (ArfGAP with coiled-coil, ankyrin repeat and PH domains 3)
- WTAP (WT1 associated protein)
- LIMD1 (LIM domain containing 1)
- FABP5 (fatty acid binding protein 5)
- DOCK8 (dedicator of cytokinesis 8)
- TXNL1 (thioredoxin like 1)
- GLS (glutaminase)
- HUWE1 (HECT, UBA and WWE domain containing E3 ubiquitin protein ligase 1)
- SH3KBP1 (SH3 domain containing kinase binding protein 1)
- TNFAIP3 (TNF alpha induced protein 3)
- GFM2 (GTP dependent ribosome recycling factor mitochondrial GFM2)
- TTC14 (tetratricopeptide repeat domain 14)
- SEPTIN11 (septin 11)
- BDP1 (BDP1 general transcription factor IIIB subunit)
- CCNT2 (cyclin T2)
- ZC3H7A (zinc finger CCCH-type containing 7A)
- ADSS2 (adenylosuccinate synthase 2)
- AKR7A3 (aldo-keto reductase family 7 member A3)
- ZSWIM8 (zinc finger SWIM-type containing 8)
- METTL2A (methyltransferase 2A, tRNA N3-cytidine)
- HNRNPU (heterogeneous nuclear ribonucleoprotein U)
- PGK1 (phosphoglycerate kinase 1)
- ALDOA (aldolase, fructose-bisphosphate A)
- LYPLA2 (lysophospholipase 2)
- METTL2B (methyltransferase 2B, tRNA N3-cytidine)
- ZNG1A (Zn regulated GTPase metalloprotein activator 1A)
- GET3 (guided entry of tail-anchored proteins factor 3, ATPase)
- MLH1 (mutL homolog 1)
- PLEK (pleckstrin)
- FHIP2A (FHF complex subunit HOOK interacting protein 2A)
- ARHGEF11 (Rho guanine nucleotide exchange factor 11)
- ZNG1E (Zn regulated GTPase metalloprotein activator 1E)
- DSTN (destrin, actin depolymerizing factor)
- SEPTIN6 (septin 6)
- CNOT1 (CCR4-NOT transcription complex subunit 1)
- SUZ12 (SUZ12 polycomb repressive complex 2 subunit)
- ZNG1C (Zn regulated GTPase metalloprotein activator 1C)
- ZNG1B (Zn regulated GTPase metalloprotein activator 1B)
- AKR7L (aldo-keto reductase family 7 like (gene/pseudogene))
- C2CD2L (C2CD2 like)
- USP10 (ubiquitin specific peptidase 10)
- ASAP1 (ArfGAP with SH3 domain, ankyrin repeat and PH domain 1)
- RNF213 (ring finger protein 213)
- XRN1 (5'-3' exoribonuclease 1)
